microRNA set: FOXD2
Species: Homo sapiens
Database: miEAA, miRTarBase mature

microRNAs (2):
hsa-miR-26b-5p, hsa-miR-335-5p
